Organism: Danio rerio
Source: Alliance of Genome Resources disease annotations
Evidence codes: IEA electronic annotation

Associated genes (2):
- tbx2a (T-box transcription factor 2a): implicated via orthology, IEA based on TBX2 (Hsa)
- tbx2b (T-box transcription factor 2b): implicated via orthology, IEA based on TBX2 (Hsa)

Disease: vertebral anomalies and variable endocrine and T-cell dysfunction
A syndrome that has material basis in heterozygous mutation in the TBX2 gene on chromosome 17q23 and is characterized by craniofacial dysmorphisms, cardiac anomalies, skeletal malformations, immune deficiency, endocrine abnormalities and developmental impairments.
Identifier: DOID:0070345
Synonyms: heterozygotes for TBX2 variants; VETD
Parent terms: is a autosomal dominant disease; is a syndrome; is a Multiple Abnormalities
